Organism: Homo sapiens
Source: Biocyc, Enrichment Map gene sets

Genes (2):
RNMT, RNGTT

Pathway: mRNA capping I
Identifier: PWY-7375
